# PANOBINOSTAT

Organism: Homo sapiens
Source: Probes & Drugs

Targets (20):
- HDAC10 (histone deacetylase 10): biochemical pActivity 8.17; cellular pActivity 8.08
- HDAC8 (histone deacetylase 8): inhibitor; biochemical pActivity 6.61; cellular pActivity 6.6
- TAT (tyrosine aminotransferase): cellular pActivity 6.89
- HDAC4 (histone deacetylase 4): inhibitor; biochemical pActivity 7.92; cellular pActivity 6.43
- TET1 (tet methylcytosine dioxygenase 1): cellular pActivity 5.38
- PF3D7_0925700: biochemical pActivity 7.02
- HDAC1 (histone deacetylase 1): biochemical pActivity 8.48; cellular pActivity 8.74
- PIK3C3 (phosphatidylinositol 3-kinase catalytic subunit type 3): biochemical pActivity 8.3
- FOXO1 (forkhead box O1): biochemical pActivity 6.38
- TET3 (tet methylcytosine dioxygenase 3): cellular pActivity 5.38
- HDAC5 (histone deacetylase 5): biochemical pActivity 7.24; cellular pActivity 6.88
- NCOR2 (nuclear receptor corepressor 2): biochemical pActivity 7.85; cellular pActivity 8.69
- HDAC9 (histone deacetylase 9): inhibitor; biochemical pActivity 8.52; cellular pActivity 5.81
- HDAC11 (histone deacetylase 11): biochemical pActivity 7.8; cellular pActivity 6.15
- BRD4 (bromodomain containing 4): biochemical pActivity 8.3
- HDAC6 (histone deacetylase 6): inhibitor; biochemical pActivity 7.21; cellular pActivity 8.02
- HDAC7 (histone deacetylase 7): inhibitor; biochemical pActivity 7.85; cellular pActivity 5.46
- HDAC2 (histone deacetylase 2): inhibitor; biochemical pActivity 8.52; cellular pActivity 8.18
- TET2 (tet methylcytosine dioxygenase 2): cellular pActivity 5.42
- HDAC3 (histone deacetylase 3): inhibitor; biochemical pActivity 8.4; cellular pActivity 8.46
